# GO0010701 positive regulation of norepinephrine secretion

Organism: Mus musculus
Source: miEAA, miRWalk GO mature

microRNAs (3):
- mmu-miR-27b-3p
- mmu-miR-128-3p
- mmu-miR-297a-5p
